regulation of heart growth
Danio rerio, Gene Ontology annotations

Any process that modulates the rate or extent of heart growth. Heart growth is the increase in size or mass of the heart.

Identifier: GO:0060420
Parent terms: is a regulation of organ growth; is a regulation of multicellular organismal development
Regulates: regulates heart growth
Child terms with annotated genes: regulation of cardiac muscle tissue growth (7); positive regulation of heart growth (2)
Aspect: biological process
Evidence codes: IEA electronic annotation; IMP mutant phenotype

Genes annotated directly (2):
- ruvbl1 (RuvB-like AAA ATPase 1): acts upstream of or within, IMP PMID:12464178 | involved in, IEA
- ruvbl2 (RuvB-like AAA ATPase 2): acts upstream of or within, IMP PMID:12464178 | involved in, IEA

Further genes annotated to more specific terms (7):
cdk9 cpt1b hdac1 larp7 prrx1b tbx20 trpc6a
